# TEC (tec protein tyrosine kinase)

Organism: Homo sapiens
Source: KEA3, STRING library
Content: functional partners from STRING

Associated proteins (853):
A1BG-AS1, ABI1, ABI2, ABI3, AFAP1, AGA, AGRN, AKT1, ALG1, ALG11, ALG1L1P, ALG1L2, ALG2, AMH, ANKHD1, ANKRD17, ANKRD42, ANKRD61, APC, APC2, ARAP3, ARF1, ARF3, ARF4, ARF5,
ARF6, ARHGEF12, ARL1, ARL10, ARL11, ARL13B, ARL14, ARL15, ARL16, ARL17A, ARL17B, ARL3, ARL4A, ARL4C, ARL4D, ARL5A, ARL5B, ARL5C, ARL6, ARL8A, ARL8B, ARL9, ASAP1, ATAD2B, ATXN2,
ATXN2L, AXIN1, AXIN2, AZI2, BARHL2, BDNF, BIRC6, BLNK, BMP10, BMP15, BMP2, BMP3, BMP4, BMP5, BMP6, BMP7, BMP8A, BMP8B, BMX, BPTF, BTK, BUB1B-PAK6, CARD11, CASK, CASKIN2,
CBL, CBLB, CBLC, CCNE1, CCNE2, CD109, CD22, CD247, CD28, CD4, CD40, CD69, CD72, CD81, CDC14A, CDC34, CDC42, CEL, CERS1, CFL1, CFL2, CHD1, CHKA, CHKB, CIB1,
CLIC1, CLIC2, CLIC3, CLIC4, CLIC5, CLIC6, CLIP4, CNKSR2, CNKSR3, CPLANE2, CRB1, CRB2, CRK, CRKL, CSK, CSNK2B, CTH, CTLA4, CTTN, CUL5, CWC25, CYTIP, DAAM1, DAAM2, DAPP1,
DCK, DEF6, DERA, DERL1, DERL2, DERL3, DHX9, DIAPH3, DICER1, DIRAS1, DIRAS2, DIRAS3, DLG1, DLG2, DLG3, DLG5, DLX2, DMC1, DMD, DNAJC27, DNAJC6, DOCK2, DOK1, DOK2, DOK3,
DOK4, DOK5, DOK6, DOK7, DSE, DSEL, DSTN, DUSP2, DUSP3, DUSP4, DUSP6, DUSP7, DUX4L2, DVL1, DVL2, DVL3, E2F2, E2F3, E2F4, E2F5, EFNA1, EFNA2, EFNA3, EFNA4, EFNA5,
EFNB1, EFNB2, EFNB3, EGF, EGFLAM, EGFR, ELF1, ELF4, ENAH, ENO1, ENO2, ENO3, ENO4, EPO, EPOR, EPS8L1, ERAS, ERBB2, ERLEC1, ETNK1, ETNK2, EXOSC9, EYS, F8, FAM174C,
FCER1G, FER, FES, FGFR1, FGFR2, FGFR3, FGFR4, FHDC1, FKBP10, FKBP11, FKBP14, FKBP15, FKBP1A, FKBP1B, FKBP1C, FKBP2, FKBP3, FKBP4, FKBP5, FKBP6, FKBP7, FKBP8, FKBP9, FMN1, FMN2,
FMNL1, FN1, FOXA1, FOXA2, FRAT1, FRAT2, FRK, FRMPD2, FRS2, FRS3, FYN, GAB1, GAK, GATA3, GCM2, GDF1, GDF10, GDF11, GDF15, GDF2, GDF3, GDF5, GDF6, GDF7, GDF9,
GEM, GJA8, GLA, GNA12, GNA13, GNRH1, GNRHR, GOPC, GP1BA, GPN2, GRAP, GRAP2, GRAPL, GRB2, GRID2IP, GRIP1, GRIP2, GRK2, GRK3, GSK3A, GSK3B, GSX1, GTF2I, GYS1, GYS2,
HACE1, HAX1, HCLS1, HELT, HELZ2, HGS, HRAS, HSP90AA1, HSP90AB1, HSP90B1, HSPBP1, HSPG2, HUNK, IBTK, IFITM2, IGDCC3, IGF1, IGF2, IGHV3-11, IGHV3-15, IGHV3-43D, IGHV4-38-2, IGLL5, IKBKG, IL16,
IL2, IL20, ILKAP, INF2, INHA, INHBA, INHBB, INHBC, INHBE, INPP4A, INPP4B, INPP5B, INPP5D, INPP5E, INPP5J, INPP5K, INPPL1, INS, INS-IGF2, IPMK, IRAG2, IRS1, IRS2, IRS4, ITK,
ITPKC, ITSN1, ITSN2, JAK1, JAK2, KDM6A, KDM6B, KHDRBS1, KHDRBS2, KHDRBS3, KIAA1614, KIF11, KIF16B, KIF1A, KIF1B, KIF1C, KIF20A, KIT, KITLG, KLF2, KRAS, LAT, LCP1, LCP2, LEF1,
LEFTY1, LEFTY2, LHX9, LNX1, LNX2, LONRF2, LPXN, LRGUK, LRIT1, LRIT3, LRRK1, LXN, LY6D, LYN, MAG, MAGI3, MAP2K1, MAP2K2, MAP2K5, MAP3K15, MAP3K5, MAP3K6, MAPK1, MAPK10, MAPK11,
MAPK12, MAPK13, MAPK14, MAPK15, MAPK3, MAPK4, MAPK6, MAPK7, MAPK8, MATK, MCF2, MED28, MELK, MET, MFSD1, MIB1, MIB2, MILR1, MIOX, MLLT1, MLLT3, MOGS, MPDZ, MPHOSPH9, MPP2,
MRAS, MRPL16, MS4A1, MSTN, MT-CO3, MTOR, MYCBP2, MYD88, MYSM1, NAGA, NCK1, NCK2, NCKAP1L, NF1, NFAT5, NFATC1, NFKB1, NFKBIE, NGF, NHERF1, NHERF2, NHERF4, NIM1K, NME6, NME8,
NMT2, NODAL, NOL6, NOTCH1, NOTCH2, NOTCH2NLA, NOTCH3, NRAS, NRROS, NT5C1A, NT5C1B, NTF3, NTF4, NUMB, NUMBL, OCRL, ODC1, OPRL1, OS9, P3H4, P4HB, PAG1, PAK1, PAK2, PAK3,
PAK4, PAK5, PALS2, PAPLN, PARD3, PARD3B, PARD6A, PARD6B, PARD6G, PASK, PATJ, PDCD4, PDIA3, PDIA4, PDLIM5, PDP1, PDP2, PDPK1, PDZD11, PDZD2, PDZD7, PDZK1, PHACTR2, PHLPP2, PI4KB,
PIANP, PIDD1, PIGA, PIK3CA, PIK3CB, PIK3CG, PIK3R1, PIK3R2, PIK3R3, PIM1, PIM2, PIM3, PINLYP, PIP4K2A, PIP5K1A, PKLR, PKM, PLA2G4A, PLCB1, PLCB2, PLCB3, PLCB4, PLCD1, PLCD3, PLCD4,
PLCE1, PLCG1, PLCG2, PLCH1, PLCH2, PLCL1, PLCL2, PLCZ1, PLD1, PLD2, PLEK, PLK4, PLPP4, PLPP5, PP2D1, PPEF1, PPEF2, PPM1A, PPM1B, PPM1D, PPM1E, PPM1F, PPM1G, PPM1K, PPM1L,
PPM1N, PPP1CA, PPP1CB, PPP1CC, PPP1R13B, PPP1R1C, PPP2CA, PPP2CB, PPP2R5A, PPP2R5B, PPP2R5C, PPP2R5D, PPP2R5E, PPP3CA, PPP3CB, PPP3CC, PPP4C, PPP5C, PPP5D1P, PPP6C, PPTC7, PREX1, PRKAA1, PRKAA2, PRLR,
PTEN, PTPN1, PTPN11, PTPN12, PTPN13, PTPN14, PTPN18, PTPN2, PTPN20, PTPN21, PTPN22, PTPN23, PTPN3, PTPN4, PTPN5, PTPN6, PTPN7, PTPN9, PTPRA, PTPRB, PTPRC, PTPRD, PTPRE, PTPRF, PTPRG,
PTPRH, PTPRJ, PTPRK, PTPRM, PTPRN, PTPRN2, PTPRO, PTPRQ, PTPRR, PTPRS, PTPRT, PTPRU, PTPRZ1, PXN, RAB11A, RAB11B, RAB12, RAB14, RAB25, RAB2A, RAB2B, RAB39A, RAB39B, RAB42, RAB4A,
RAB4B, RAB7A, RABEP2, RABGEF1, RABL2A, RABL2B, RAC1, RAC2, RAC3, RAD51, RAD51B, RAD51C, RAD51D, RALA, RALB, RAP1A, RAP1B, RAP2A, RAP2B, RAP2C, RAPGEF1, RASAL2, RASD1, RASD2, RASGRF1,
RASGRF2, RASGRP1, RASGRP2, RASGRP3, RASGRP4, RASL10A, RASL10B, RASL11A, RASL11B, RASL12, REM1, REM2, RERG, RERGL, RESP18, RET, RGS1, RGS10, RGS11, RGS12, RGS13, RGS14, RGS16, RGS17, RGS18,
RGS19, RGS2, RGS20, RGS21, RGS3, RGS4, RGS5, RGS6, RGS7, RGS8, RGS9, RHBDL3, RHEB, RHEBL1, RHOA, RHOB, RHOBTB1, RHOBTB2, RHOBTB3, RHOC, RHOD, RHOF, RHOG, RHOH, RHOJ,
RHOQ, RHOT1, RHOT2, RHOU, RHOV, RIT1, RIT2, RND1, RND2, RND3, RPE, RPL10, RPL10L, RPP30, RRAD, RRAS, RRAS2, SAMD5, SAMSN1, SASH1, SASH3, SBF1, SCD, SCD5, SEC61B,
SELL, SFN, SGK2, SGK3, SH2D1A, SH2D1B, SH2D2A, SH3BP5, SH3PXD2A, SHANK1, SHANK2, SHC1, SHC2, SHC3, SHC4, SIL1, SIX3, SKP1, SLC11A1, SLC11A2, SLC2A9, SLC45A1, SLC45A2, SLC45A4, SLC67A1,
SMAD1, SMAD5, SOCS1, SORT1, SOS1, SPNS3, SRC, SRF, STAC2, STAP1, STAT1, STAT3, STAT5A, STAT5B, STK11, STK40, STX16, SUPT16H, SYK, SYNJ1, SYNJ2, SYNJ2BP, TAAR6, TAAR8, TAAR9,
TAB1, TAF6, TAF7, TAF7L, TAFAZZIN, TAMALIN, TBKBP1, TDRD6, TERF2IP, TGFB1, TGFB2, TGFB3, TGM3, TICAM1, TLR1, TLR10, TLR4, TLR6, TLR7, TMX2, TNFRSF11A, TNFSF11, TNK1, TNS1, TP53,
TP53BP2, TP53RK, TRAF6, TRAF7, TRAP1, TRAPPC11, TREM2, TRIAP1, TRIB1, TRIB2, TRIB3, TRIM23, TSKU, TSSK1B, TSSK2, TSSK3, TSSK4, TSSK6, TTBK1, TXK, TYROBP, UAP1, UAP1L1, UBE2A, UBE2B,
UBE2C, UBE2D1, UBE2D2, UBE2D3, UBE2D4, UBE2E1, UBE2E2, UBE2E3, UBE2G1, UBE2I, UBE2J1, UBE2K, UBE2L3, UBE2L6, UBE2N, UBE2O, UBE2R2, UBE2S, UBE2T, UBE2U, UBE2W, UBE2Z, UGP2, USH1C, USP32,
UTRN, VASP, VAV1, VAV2, VAV3, VIPR2, VPREB1, VPS35, WAS, WASF2, WASL, WDR64, WHRN, XRCC3, YES1, YWHAB, YWHAE, YWHAG, YWHAH, YWHAQ, YWHAZ, ZAP70, ZFYVE1, ZFYVE19, ZNF2,
ZNF618, ZNF622, ZPLD1
